Organism: Mus musculus
Source: Enrichr library MGI Mammalian Phenotype 2017
Set type: genes associated with a phenotype

Genes (34):
Trpc6 Csrp2 F3 Abcc9 Sorl1 Zeb1 Klf5 Foxe3 Ccn3 Apex1 Lmna Ada Cacnb3 Bmal1 Gja1 Prkg1 Kcnmb1 Hmox1 Tbx1 Cx3cr1 Mmp9 Ager Kcnk6 Myh11 Efemp2
Ncf1 Tgfb1i1 Fbln5 Kcna5 Irag1 Map3k1 Tlr3 Mmp2 Cd44

Gene set: MP:0005595 abnormal vascular smooth muscle physiology
